Organism: Homo sapiens
Source: Biocyc, Enrichment Map gene sets

Genes (1):
- SORD (sorbitol dehydrogenase)

Pathway: sorbitol degradation I
Identifier: PWY-4101
